# SMC loading complex

Organism: Caenorhabditis elegans
Source: Gene Ontology annotations
Aspect: cellular component
Evidence codes: ISS sequence or structural similarity

A protein complex required for the loading of a structural maintenance of chromosome (SMC) complex, such as cohesin, condensin or SMC5/SMC6, onto DNA. Appears to be eukaryotically conserved.

Genes annotated directly (2):
- scc-2 (Nipped-B-like protein scc-2): part of, ISS
- mau-2 (Maternal uncoordinated protein 2): part of, ISS

Identifier: GO:0032116
Parent terms: is a nuclear protein-containing complex
Child terms with annotated genes: Scc2-Scc4 cohesin loading complex (2)
